# Pdx1

Organism: Mus musculus
Source: miEAA, TransmiR Transcription factors precursor

microRNAs (2):
mmu-mir-7043, mmu-mir-6236
